Compound: CLENBUTEROL
Species: Homo sapiens
Database: Probes & Drugs

Targets (14):
- ADRA1A (adrenoceptor alpha 1A): biochemical pActivity 4.89
- ADRB1 (adrenoceptor beta 1): agonist; biochemical pActivity 7.9; cellular pActivity 7.04
- ADRB2 (adrenoceptor beta 2): agonist; biochemical pActivity 7.9; cellular pActivity 7.55; drug target
- ADRB3 (adrenoceptor beta 3): agonist
- CYP3A4 (cytochrome P450 family 3 subfamily A member 4): biochemical pActivity 4.8
- HTR1A (5-hydroxytryptamine receptor 1A): cellular pActivity 5.52
- KDM4E (lysine demethylase 4E): biochemical pActivity 4.6
- LMNA (lamin A/C): biochemical pActivity 5.0
- NGF (nerve growth factor): stimulator
- OPRK1 (opioid receptor kappa 1): biochemical pActivity 4.55
- SLC6A2 (solute carrier family 6 member 2): biochemical pActivity 4.55
- SLC6A3 (solute carrier family 6 member 3): biochemical pActivity 4.57
- SLC6A4 (solute carrier family 6 member 4): biochemical pActivity 4.68
- TNF (tumor necrosis factor): other
